Organism: Homo sapiens
Source: GTRD 20.06 (part 1 of 3)
Method: at least one ChIP-seq meta-cluster of the factor in the promoter, -1000 to +100 bp from the transcription start site

Bound genes (7181):
AC137630.3, PRKCA, CHKB, ENSG00000283619, HSF2, ENSG00000259943, CDCA5, ELP1, AL138831.1, TFPI, C1D, NPW, CARHSP1, PFAS, SHB, SNAI3, CSTF1, RNF43, PLEKHG2, LETM1, POP4, FYCO1, LINC02798, NT5DC2, NOL3,
PLS1, AC010504.1, ENSG00000278050, CPB2-AS1, PRIM1, ZSCAN12, ANKRD28, MRPL36, TAF6L, ZNHIT2, NUP35, ENSG00000257135, DLGAP4-AS1, POFUT1, ENSG00000223473, AC010654.1, SNHG7, NDUFB3, TMC6, ENSG00000260395, IQSEC1, IL6ST-DT, ZC3H13, TVP23C, AHCYL1,
SEC62, KCNB1, LRRC8D, FANCI, ELOVL1, RPRD1B, RMRP, RAB3C, SMAD3, SNORD104, AIDA, MTERF4, AURKA, GLT8D2, SLC16A3, PDZK1, VAV2, SRBD1, PLOD3, AC015849.2, EARS2, SAP30L, ZBTB4, FBL, PTP4A1,
POLR2J, LINC00910, PRPF40A, MTG1, VAX2, OLMALINC, ZNF284, MIR7973-1, AC127024.3, ZBTB10, DNAJC9, ENSG00000250910, CST3, PRKCSH, MLLT6, AL691403.2, YJU2B, SLC2A9, MLF2, ERMAP, WASHC5, SLC4A2, HOOK1, RPS19, NDUFA12,
UBE3D, ARMC2, VPS18, BEND3, HELZ, RBMX, STIM1, AC090844.2, TMEM248, MRM3, ENSG00000280032, ZNF248, ARL6IP6, OGFR-AS1, TMEM212, AC093424.1, CAMK1, LINC01124, GNB1L, NORAD, KIF23, HADHA, RFC2, SLC15A4, CEP112,
RUSF1, KCNIP2, GTPBP3, C11orf68, KIAA1586, ENSG00000232104, KCTD21-AS1, SF3A3, CLDN7, HBP1, GET3, MAGOH-DT, FXYD6, PGM2, GFAP, DHPS, MIA2, FUT5, PPP1R8, AC074286.1, AL390294.1, AC005224.1, DMAC2, MPC2, RN7SL774P,
TOPORS, TK2, ENSG00000272259, TMEM250, FTCDNL1, ENSG00000279886, BLOC1S5, OBSCN-AS1, FERRY3, ENSG00000280603, B3GNT3, POU4F1, ZNF326, RPS15A, DQX1, GATAD1, MAX, PC, CERK, SNORD33, ENSG00000280247, TXNDC9, CTDSP1, COPS8, LOC729732,
RFFL, ZNG1F, AKAP1-DT, SLC67A1, VPS16, NMT1, CPSF3, NUS1, SDF2, FKBP3, ENSG00000204685, AMD1, ENSG00000224616, CCDC144CP, UBE2W, HNRNPA2B1, DCBLD1, CASP9, BPNT1, PABPN1, AC005332.1, SYT7, CDR2-DT, HNRNPLL, CCDC92B,
LINC01864, HTR5A, HAS2, BAIAP2, AL022157.1, MIR4530, STX4, HSDL1, ARFGEF2, ENSG00000260101, MGAT2, FCHO2, MKRN1, SPC25, NFAT5, SH3BP2, WDR90, AC018761.2, PRND, DENND6B, COX4I1, ZNF112, AC001226.1, EEFSEC, TANC1,
NGEF, PRKN, PRXL2B, CDK11A, UPP2, ENSG00000233780, MIR4672, POLE4, HS6ST1, ADAMTSL4, PIH1D1, DOC2A, AL449266.1, DLG1, ENSG00000158169, ENSG00000267174, SH2B2, PRPF18, MTERF1, FDXACB1, ASB6, JPX, WAC, TPH2, TSNAX,
SNHG31, MFN2, AC002470.1, SLC44A1, SQLE-DT, NAA60, MPHOSPH10, PXDC1, GRIFIN, TFIP11, FAM241B, KIFC2, SNORD46, UCP2, YEATS4, LMNB2, DNAJC11, TCIRG1, SMIM26, AC132872.3, DALRD3, WDR73, AC239799.1, PLCD3, TMEM98,
TANGO6, THOC6, AQP6, GXYLT1, KLHL7, SMARCC1, EIF3F, LINC01271, FMNL3, CHMP1B, PRELID3A, ROCK1P1, CACNA1D, WDR83, NDUFS3, CT62, ENSG00000260669, SLC45A4, ENSG00000148362, EGLN3, SCN4B, INPP5B, COPB2-DT, CCT7, PPP3CB-AS1,
RPL41, RPS6, DLG5, ENSG00000267653, METAP2, DNAH14, SYT11, ENSG00000283156, CNTD1, ZFAS1, NARF-AS2, MIR4470, RNU6-7, ENSG00000279650, AMMECR1L, AC079305.1, LOC124909425, ENSG00000255198, SGO2, HESX1, UNC45A, ENSG00000228393, CDR2L, BAZ2A, CAPN12,
TRIM47, ENSG00000258465, MRPS16, WDR45, CDC42BPA, B4GALT1-AS1, CEP97, TLE4, ATP6V0E2, THPO, CCDC88A, SPHK2, C1orf174, RDH10-AS1, DRC4, GHDC, PLCXD2, EIF3E, ENSG00000272896, NUDC, UQCC4, HNRNPH1, SEL1L, YBX2, UBE2Q2P7,
CTNNB1, ADRM1, NDST2, LEMD1-DT, UTP6, BMF, RYK, ZNF134, CNDP2, ATP5MC2, ENSG00000280129, CEP164, GPHRB, SNRPB2, ENSG00000267477, ELOVL2-AS1, MGST3, MTF2, KIF1B, USF2, ZNF48, DCAF8, PDS5B, MSL2, EPS8L2,
SECISBP2L, MSL1, CACFD1, TMEM123-DT, FKBP1A, MIR4754, SEPTIN7P9, APOBEC3D, CDKN2D, KIAA1671, AC126763.1, ACBD5, PRLR, FBXO27, RO60, STARD5, SLC36A1, RANBP2, STX10, TJAP1, NSG2, AAR2, ENSG00000261553, MRPL38, WSB1,
CHFR, FIZ1, ADAP2, SUB1, AC012306.2, ZNF747, RNU6-8, CSRP1, STRADB, DMTF1, ENSG00000258620, ZNF451, AKT1, XRCC3, LITATS1, ENSG00000227589, SNORD60, LRRC1, USB1, RETSAT, NET1, ZNF774, ZCCHC10, AP003119.3, TRDMT1,
UBXN8, STAT1, STRN3, CDK5, RNF44, RIC8A, PI4K2A, ENSG00000266575, TM9SF2, BFAR, CCNJL, PAK1, ST6GALNAC2, NIPA2, AL445490.1, C8orf76, CACYBP, TELO2, COX16, ENSG00000270504, INO80B-WBP1, TTC33, ATG4B, KLHDC4, TSNAX-DT,
ARPP19, ENSG00000280671, PRR5, PPARA, TPX2, DOP1B, STX3, FASTK, PPP1R9B, HS3ST3A1, MAPK6-DT, CMTR2, ENSG00000270876, ENSG00000267422, DCAF12, TMBIM4, ENSG00000260608, HECTD1, AC011005.4, GFPT1, SASS6, MAP4K1, LHPP, SLC41A3, IFRD2,
AL031665.2, ZNF580, TRIB1, MCM8-AS1, MRPL13, MIR5707, SNIP1, ZNF213, TECPR2, ENSG00000124593, ENSG00000256861, POLR2D, RDH10, MDH1, RNVU1-31, SRP14, SDK2, KLB, ACP2, MATN1-AS1, ENSG00000259171, MYG1, SNX1, MMP15, GTF3C4,
ETS2, KIF2C, PPM1N, PPP1R12B, LARP7, ENSG00000253257, AC128709.3, AL139807.1, KIF20B, PMF1, ARHGAP21, BRPF3, ETF1, MINPP1, SHISA5, CNST, ARID2, PDCD7, LOC124904695, REXO2, AL356309.1, ENSG00000227036, BMPR1A, R3HDML-AS1, ELAC1,
TAF12, EXD3, ENSG00000225506, ENSG00000271918, UBOX5, LIN9, CDC25C, ARPC5L, MIX23, DLGAP4, MTR, ENSG00000154874, GPHRA, FAU, ADAR, RINT1, MAPKAP1, LYPLA2, PA2G4, AGPAT3, YTHDF3, ANXA2, PEX6, USP3, ENSG00000228274,
UBE2V2, HSD3B7, VARS1, RNU5E-4P, EIF2S2, FAM133B, SUPT6H, INHBA, ENSG00000283245, ACTL6A, YPEL1, SMIM14, TLE1, HUWE1, TARID, KDM4C, ENSG00000256164, SLC7A11, TMEM59, COPB1, USP7, ZNF277, PTCD1, TEAD3, CFAP68,
TTI2, LIG3, SMG9, THUMPD3, SMDT1, ENSG00000264070, MAGEH1, NAA25, LINC01843, UBE4A, VTRNA1-1, C7orf25, TMEM101, ZBTB25, KLHL21, AL354892.1, SH3YL1, NAB2, MYO9B, CCDC127, SPTBN1, TADA1, AP001437.1, API5, CERS6,
TWF2, H1-10, NDUFC1, BTG3, ENSG00000267750, RPS2, LOC124903629, PRMT7, DDIAS, CREB1, ZNF692, SMAD2, PRMT6, SNX9, TAF4, FBXL20, ENSG00000258728, SLC2A4RG, ITM2B, PLK4, FLRT3, CACNA2D4, ZBTB7A, NT5DC3, APOF,
HERPUD1, ETFBKMT, RAB3D, AC005696.1, H3C10, KDELR3, AC080013.5, CKLF, RECQL4, HMGB3P22, TNFSF4, UQCC5, NPEPPSP1, IER3IP1, ENSG00000228432, BTG1, AP002761.2, TIMM17B, PTPMT1, KHDC4, ATP6V1E1, MRPL42, ARL2BP, SCG2, ABCD3,
IDE, GID8, ACY3, RPL37A-DT, MIR3189, RHOF, EBI3, TMUB2, PUF60, LYRM1, DNLZ, ENSG00000273189, PRO1804, RPLP0P12, DIAPH1, IDI1, ABHD8, AC009093.2, OTUD3, HDAC4, RNU6-9, EML4, PHOSPHO1, SIRT1, KIF11,
RILPL1, APBA1, DCDC2, PRR7, ORMDL3, GPSM1, SLC18B1, ZNF354A, GARRE1, DNAAF11, ENSG00000225969, ZNF133, TM9SF4, COL6A1, MTFR1L, ARL13B, SLC39A10, HFE, ZNF771, EML6, CHRNA4, CCDC34, NME6, PPWD1, RPL23AP8,
ZNF483, MGAT1, MAN2C1, ESYT3, PDF, MTBP, INKA2, TWSG1, CCNDBP1, CUTA, AL136141.1, LONRF1, CTTNBP2NL, HNRNPA3, ANG, PARGP1, SEPTIN9, VCPIP1, ENSG00000252139, CIT, EFCAB13, SMIM1, PPFIA4, CITED2, TP53,
HDAC7, PDXDC2P-NPIPB14P, ZNF274, PDXDC2P, SSBP1, MAP3K14, TSEN15, TOP1, ZER1, MAVS, RAB5IF, TXNDC15, ENSG00000234690, KPNA5, CARD10, USP34-DT, SNRPC, AC020931.1, EXO5, PRADC1, RPL13A, C18orf54, ENSG00000283635, INTS6-AS1, RPP40,
GDPD2, ZNF473, ZNF155, IGLV6-57, RAPGEF5, GDF15, FASTKD1, CHEK2, MYOF, ANKMY1, POLR2J3-UPK3BL2, FAM114A2, GSX1, PITX3, TDRD10, NDUFS5, SSR1, ABITRAM, LINC02366, PFKFB1, LRRC36, CTSH, SLC47A2, CLCC1, BCAR3,
FUT8, PTPRH, UQCRC1, CEACAM16-AS1, KIF9, SNHG16, SURF6, KDM3A, LOC105377134, Z93930.2, FMR1-AS1, DNAJC25-GNG10, KALRN, NEDD4L, TTC5, GOSR2, PLEKHA6, RAB43, MIR4434, ENSG00000204872, MRPL1, GLYCTK, SNHG25, CMPK1, HARBI1,
PTPN18, PTGES3L-AARSD1, ENSG00000279840, AC074044.1, PITPNA, AL450468.2, HMOX2, CADPS, CKLF-CMTM1, ENSG00000276386, FKTN-AS1, SLC4A11, PSMC4, ESCO2, CACNG2, AC112220.2, ENSG00000250061, LOC124905134, RRP36, SEC61G, LINC02458, GCLM, GINS1, GLOD4, JUNB,
FRRS1, NR6A1, SLC35F5, LOC105378289, ZNF613, GFOD2, C1orf74, PARM1, RPS24, AC020659.2, ATM, PDLIM1, SLC25A6, VESTAR, SNX6, CCT4, RARA, MEGF9, APPL1, RANBP3, NOM1, BAX, OTUD7B, NSMCE2, MAT2A,
FAM13B, IFT122, ENSG00000271855, GOLPH3, PSMA3, NFKBIA, ZNF341-AS1, THADA, HHATL-AS1, ZNF790, VCP, RBM25, AC015802.3, B4GALT4, SLF2, AC007375.3, PUS7, RPS6KA1, ASB1, NRP1, ENSG00000267751, ENSG00000203441, SUZ12, CHPT1, RTBDN-AS1,
COX5B, CD55, PTDSS1, AL807757.2, TRPC2, CAMK2B, SUGP1, MIR1245B, ENSG00000228015, AKAP17A, ZNF519, ATP5PF, SCARB1, TRIM26, CXCL12, LOC124900476, ENSG00000220347, KLHDC3, USP22, GEMIN5, UCHL3, MAT1A, ZBTB45, NUFIP2, STIM1-AS1,
JMJD7-PLA2G4B, PRPF40B, RAD54B, UBE2G2, STOM, KIAA1217, MIR762HG, ENSG00000268186, ZNF605, PRXL2A, SMAD4, KLC2, MAP3K11, LOC105374308, ITPR1, ELOVL3, ZNF211, KPNA7, PSENEN, TM4SF19-AS1, ATG10, SYT14, RNF141, CCDC92, PDSS2,
ZNF778, LINC02210-CRHR1, CCDC163, FLYWCH1, LONP1, SPATA20, STRN4, PROKR1, MRPL11, COMMD6, AP001160.3, RARS2, KCNQ1OT1, DNASE1, ADRA1A, RABGGTB, LRRC37B, ARHGAP45, NQO2-AS1, CENPF, OSBPL3, ABLIM1, TBL1XR1, GORASP1, EOLA2,
MYH10, AL137802.2, ATRAID, TRIM24, TMEM18-DT, HPN, AC015795.1, ABHD16A, ENSG00000272869, LRP4, HEY2, ZNF343, ZSWIM9, AC083900.1, NDRG4, TBC1D9B, STT3B, SEMA3D, TLCD3B, ZNF664, LETMD1, KATNBL1, ENSG00000226803, ANKRD36B, KMT5A,
ABHD13, PHAX, SLC49A4, ENSG00000260352, RANBP3-DT, RERE, CISD1, ZNF629, TCAIM, ACTB, RRAS, ANKRD46, RAP2A, DNAAF3, DNTTIP1, MIR549A, FGFR4, ENSG00000283590, MOGS, LINC00933, BOLA3-DT, AF111167.1, AC134772.1, TFDP2, SPATS2,
MDP1, TSNAX-DISC1, NOB1, ENSG00000257433, SEZ6L2, RABL6, ENSG00000262633, DTWD1, KTN1, PRMT5, KANK1, AP003068.1, PTCD2, SLC5A2, ENSG00000268750, PDZD8, RBBP6, SLC41A3-AS1, RNF13, TRIM46, FAM3B, DDX11L5, DEDD2, TSTD2, EHD1,
CFI, SNX11, YARS1, DNAJC2, EIF4B, ENSG00000259900, PCCB, PRPF3, SYNGR4, IBTK, AGPS, LHX3, ENSG00000228404, KCTD6, FLJ30679, ENSG00000250362, ACOT7, APLP2, GPSM3, CCDC86, AUP1, MFAP1, MIR1224, GUSBP5, ENSG00000214646,
MLLT1, ENSG00000258957, METTL3, AC096920.1, TCP11L1, ENSG00000264668, ENSG00000267322, ENSG00000249898, AC138932.2, CYB5D2, ENSG00000177738, AL353771.1, CCZ1P1, TCHP, R3HDM2-DT, TCF12, SNX10, BCAP31, MIR4795, ENSG00000004866, FBXO4, NF2, FOXN3-AS1, KCTD16, FGFR3P6,
YJU2, H2AC20, MOCOS, SLC27A5, KPNB1-DT, TULP1, NHSL1, NINJ2, METAP1, ENSG00000279901, ICAM4-AS1, HNRNPUL2, U91324.1, TFDP1, FBXW4, ZZZ3, CACUL1, CNEP1R1, TP53I13, NDUFS2, ENSG00000197099, GALK2, PRKCZ, RCCD1, SLC17A5,
MKNK1, ENSG00000237879, YPEL2, EXTL1, FBXL9P, GABPA, APEH, TMEM203, GATA2, ZNF433-AS1, MFSD1, SERINC1, RMI2, PPP1R3G, WDR20, TAF11, RASSF7, CCND1, KLHL27, UQCR11, FAM162A, VPS52, CEP295, RPPH1, ENSG00000236519,
ENSG00000213888, ALPL, ENSG00000272384, TEP1, JPT1, GFOD1, RPL23AP79, PCGF6, ENSG00000271049, PPP2R3B, GOLGA8B, COMT, GALE, NUFIP1, DNAJC10, LAD1, MIR1302-3, ENSG00000280186, FUT6, RNU6-563P, NUDT16, LRRC75B, LOC105377329, MARS2, ENDOG,
MIR4519, ENSG00000242073, HCFC1R1, HEATR5A-DT, ENSG00000233255, CSTF3-DT, MRPL49, ATAD2B, TMEM86B, ZCCHC7, ZNF285, ZFHX2, RASD1, PRKAR2A-AS1, SLC51A, BTAF1, BDH2, TMEM191A, HOXC10, COMMD2, SWAP70, ENSG00000246334, TFB1M, MRPL12, AC004597.1,
C19orf67, SERPINA5, TRMT10B, PIGO, RNF130, AC092431.1, APBB2, LURAP1L, UNC119B, PIKFYVE, ENSG00000268790, TOR1AIP1, ZSCAN16, HSPA2, KDM4B, DIS3, UBR4, TTC3, TMEM169, ZNF573, ENSG00000228616, LOC100652967, MBLAC2, ALDOA, MAPRE2,
NKAP, PGRMC2, PLAGL2, TMEM150B, SRSF2, AL353708.3, NUTM2B-AS1, AL357314.1, MRPL39, ENSG00000258704, TRAPPC8, ENSG00000235663, AL009181.1, SQLE, CD7, IL34, LOC124900339, WWTR1-AS1, IRF2BP1, PRELID1, ENSG00000111671, DMRT2, ENSG00000253196, NUDT9, FOXJ3,
POM121, ANGEL1, NAV2, SPINDOC, RNU6-323P, ENSG00000280050, PMS2, STAB1, GTF2H2C, AP002761.4, KIF18A, LSS, DTNBP1, RP2, AZIN1, ENSG00000273270, SPTAN1, RNF20, RAB11FIP5, ANAPC16, MED18, CRYZL1, ELP5, DAGLA, CCDC171,
DDX18, SEC22C, U2AF2, RTTN, RING1, ZNFX1, LINC02453, GRB7, SPEG, COQ5, ZNF426, GINS2, ENSG00000260806, CNIH4, WNK4, HIVEP1, IRF2BPL, RFC5, LINC02259, LRRC8A, RTL10, NUDT13, FAM227B, GBX2, TMEM94,
GLRX3, NQO1, TCEA2, UXS1, ELL2, MANEA-DT, SNORA3A, POU2AF1, CSRNP2, RAN, ENSG00000260000, PCBP1-AS1, MIR4512, SCLY, ZMYM5, SLC35A5, BSG, CUTC, REPS1, SLC25A1, PDZD9, VSIG10, DENND3, TZMP1, IPO8,
IER2, MRPS31P5, TAOK3, NCBP1, ZGRF1, CIAO2A, RPS8, SLC2A1-DT, PNPLA6, ANKRD20A5P, ZNF227, PAM, PSEN1, CSNK1A1, AC022364.1, NT5C3A, CSF3R, JTB-DT, NCOA5, CST5, RNU6-1276P, RPL9P14, ZBTB35, PABPC1, ENSG00000140650,
RIMOC1, COQ10B, RGS3, AL139120.1, KLHDC9, ENSG00000267059, FAM27C, DPEP1, PRDX6, ALKBH3-AS1, E2F6, TMEM181, BLM, AP2A2, RABL2B, ENSG00000167807, DUSP3, VTRNA1-3, MRPL45, SLX9, SPNS1, PPP1R37, SOX12, UGGT2, POLR2C,
COA7, ENSG00000237980, ENSG00000181222, GTF3C3, MAN1A2, LINC00112, NDUFAF5, DYNLT2B, GPCPD1, LINC00485, SLC68A1, MFSD11, INCA1, NRIP3, AC091045.1, LRP10, TJP3, ENSG00000231113, SLC16A10, RAD17, SSR4, VPS37A, LRP1, AKAP13, SLC6A6,
SNORA21, PURB, IMPDH2, PMPCA, SMIM7, PLEKHF2, RNU1-38P, NDUFS6, NKIRAS2, ENSG00000231988, SLC27A1, DKKL1, ENSG00000230021, SPATA6L, DLG2, SLC38A3, STX16-NPEPL1, RNF145, ISLR2, NOXA1, QTMAN, SSTR5, ITGA5, CLIC4, CAMK2G,
PIP4P1, ZNF638, POFUT3, ENSG00000272916, PEX12, BIRC3, ALDH4A1, RNF26, ENSG00000248503, ADHFE1, ENSG00000278400, EPHB4, ATP13A4, ENTPD6, ST3GAL6, DHCR24, RPL22L1, PIGU, TAX1BP1, SOX9-AS1, NRAV, AGPAT1, ZFTRAF1, PPP4R3B-DT, ZNF584,
TRAF7, EML4-AS1, HES1, DNAJB5, NEK4, ENSG00000223797, MAP3K13, SLC25A10, RPL36A-HNRNPH2, AC005288.1, KCTD19, FSD1L, RNA5SP40, SLC38A12, ENSG00000233396, IL6ST, DDAH1, ARSB, THNSL1, ENSG00000203546, GLS, PYY, AP4B1, WIZ, KCNC3,
ENSG00000279584, KHDRBS1, POM121C, ENSG00000282827, ADAM17, KCNAB2, ZBED8, PPP3R1, MLH3, KYNU, GFI1B, FAM131A, ENSG00000257489, BBS4, TTLL11, TGIF2, USP43, RCL1, UFSP1, GATAD2A, TCAM1P, LEAP2, VPS37C, SLC25A45, SLC9A1,
PER2, SPOP, KLHL22, PRPF6, ZNF561-AS1, AK6, RPL23AP82, CA10, MAPK12, CDKN1A, AC025165.5, RPAP1, LDHA, TRAPPC13, AC022509.4, ANP32A, GSTK1, BPTF, ZMPSTE24, RSBN1L, SEC22B, KIF3B, A2M-AS1, MARCKSL1, ZDHHC16,
PSMC1, SOCS3-DT, ENSG00000280187, ENSG00000267676, CENPV, ENSG00000273171, RPS3A, SLC12A9-AS1, AC092120.1, CDC25B, TMPRSS6, AP003306.1, AL158152.2, COMMD1, WDFY2, SEC14L1, PUS10, MIR22HG, C2CD2L, FBXO32, H4C12, POLR1HASP, ANTKMT, HINT1, BRMS1,
MAN1A1, ZBTB9, PNRC1, ERBB2, UBP1, DNMT3A, ENSG00000260778, TEPSIN, LINC02614, ZNF3, PRLHR, DNPH1, AC083880.1, CYLD-AS1, PLEKHN1, MISP3, TRABD2B, NFIA, SFSWAP, PROZ, RSU1, STAT4-AS1, KTN1-AS1, MAPK8IP2, UBE4B,
EIF2AK3-DT, DMGDH, LINC03011, SIPA1L1, STAG3L3, USP2, AL645608.8, CSNK1E, ZNF121, ZNF281, EHD2, KIF22, ATOSA, AP3S2, LOC105376944, ACAD8, CCDC148, PTK7, ENSG00000279491, MTCO3P47, SERPINH1, AP2S1, MND1, GTF2H3, CLN8-AS1,
BRWD1, F10, SH2B1, STYX, ENSG00000229388, RORC, HCAR3, AOC2, ITGB2, ZNF821, ENSG00000256159, AC138393.3, METTL2B, ATP2B1, AL365356.4, ENSG00000259251, PSMA7, RBM42, TPD52L2, ARRDC3, CLPP, VPS72, TEF, GSS, ROBO4,
GVQW3, ZNF609, ATMIN, CCL20, KAT8, ENSG00000255104, PLPBP, SDC1, CEP76, PKLR, ESPL1, MPLKIP, COPG2, TMEM214, ZNF547, AL513211.1, RMC1, RFC1, NSMCE1, BSDC1, IQCH-AS1, KIAA0319L, FGF22, MDM2, FAM120B,
ENSG00000223725, PSAT1, PHKG2, NELFCD, RPL22, PELP1-DT, CD63-AS1, LOC127814295, LTO1, CENPT, PIGP, AC027644.3, MCM6, ENSG00000267001, UNC80, PARL, NSMCE1-DT, ELF3, AFMID, ARNT, B4GALT7, EIF3A, NUP50, NEMP1, TRIM36,
C1GALT1, ACACA, MAFF, ENSG00000277112, AL355803.1, AC011468.5, HYOU1, RANBP1, LOC124904048, DNAJC30, MRPL21, CCDC57, ACAT1, ENSG00000259738, FABP3, SNORD12C, SCGB2A2, NSFL1C, RABEP2, DDX19A-DT, ZFR2, RNF24, LINC00680, PDRG1, DDIT4,
OSBP, SNHG20, MYOM3, PPT1, SPACA9, USP14, STAU2, METTL15, ADAM15, ZNF646, TMEM105, PIK3R3, CCDC177, RTCA, ZNF548, HMGXB4, BORA, CCDC9B, CBLN2, AC245014.3, TRNP1, NIBAN3, LACTB2, KIFAP3, TRPT1,
NR2F1-AS1, TBCD, POR, CDC37, CBLL1, AC016773.1, LAPTM4B, ZNF800, APOA1, RBM15B, SMARCD1, SERPINA12, CHILL1, ENTREP3, ADO, LSM2, B4GALNT1, DNAJB5-DT, DEF6, AC110769.2, LCMT1-AS1, DHX16, ARID5A, ENSG00000271784, APBB1,
ZDHHC5, VPS28, SNORD15A, GRM2, KIN, PRDX1, DDIT3, MRPS25, ISY1-RAB43, ENSG00000215483, POLL, TIMM22, ZHX2, NOSIP, TNFSF12-TNFSF13, SPRY1, RSRP1, SULT6B1, ENSG00000216775, BACE1, VAMP8, SPATA13, ZSCAN29, FABP1, PUM3,
TATDN1, MARCHF8, RPL12, IGSF8, AC015802.5, ENSG00000258504, CD74, JMJD7, AGAP1, NOP53, VARS2, TMEM123, UTRN, PTEN, ENSG00000259066, MFSD8, CDIP1, ENSG00000236617, PNO1, TMEM186, MERTK, DDX51, ADPRS, PLK1, PIAS3,
L3MBTL2, CDK6-AS1, MIR7-3HG, PRRG2, TRIM65, OPRM1, PTPN23-DT, ENSG00000237073, TXN, ENSG00000255439, WDR18, ENSG00000277072, SUGCT, CCDC40, TMEM60, ENSG00000274322, SELENOP, AC026780.2, PANX1, TRIM41, PAFAH1B1, AC064807.3, ENSG00000267002, GPR176, ATP5MF-PTCD1,
CDCA8, ENSG00000231703, DPYSL2, DNAJC7, LIMK2, PPIH, DNASE2, GET1, GOLGA7B-DT, BZW1-AS1, MAFA, ASB16-AS1, MIR3659, TRPV2, NDUFA9, ENSG00000283196, PSMG2, ENSG00000261574, RPS3, GPRC5C, CDK19, LOC100506235, PTPN4, ENSG00000256448, HAGLR,
AP1G2, LPCAT1, DLEU2, DBNDD1, SIGMAR1, PHF1, RAB21, ENSG00000247324, ENSG00000279114, ENSG00000230658, G6PC3, ADGRB3, GALK1, NDUFA10, MAGOH, ENSG00000266929, RNA5SP21, MCL1, OSBPL7, VPS13C, FMR1, AC008592.2, POTEF, ENSG00000234688, SNRPA1,
LINC01149, GON4L, RRM1, POLE2, IFT22, OXTR, ARMH3, AC009093.4, UBE2T, GINS4, PLEKHG4, AP001453.1, AC099524.1, P2RX6, ZNF213-AS1, TOB1-AS1, ALDH1A2, ZNF91, CMC1, P4HB, SOWAHC, ENSG00000274430, UGT2B11-AS1, MRFAP1L2, ZBTB38,
TRMT6, IFT140, TMEM59L, SUN5, WDR37, MCU, TBC1D12, SNAPC1, CNOT4, KDM5A, AC111149.2, TYW1B, SEC13, DHRS4L2, EIF2A, SGTA, FBXO21, TRIM33, G2E3, PSMG4, LINGO1-AS1, PLXDC1, TAF6, CAMSAP2, SLC71A1,
ATP23, LPAR6, FBXO25, BAALC, E2F3, EOGT, ENSG00000185168, NR1D1, MICU1, ENSG00000229167, PARD6B, PSMC2, STRA8, SLIRP, NPHP4, NPTN, DDX19A, ZNF517, LOC388282, ESF1, ENSG00000247735, DDX31, SSC4D, REV1, SDC2,
FAM209A, H2BC18, STARD13, RNF227, PIERCE2, SMG1P5, BARD1, MTRES1, C5AR1, EFTUD2, GPX3, VTRNA1-2, SPHK1, ACAA2, PPP4R3A, GCDH, ACTR5, FZR1, ABCC3, AC008735.2, MIR145, ENSG00000264300, PLD6, SLC71A3P, ZNF484,
ENSG00000197670, MFF-DT, STXBP1, ENSG00000243024, ZHX3, ABCB4, UQCC6, AC010327.5, LYRM2, VGF, MASP1, TMEM126B, KLLN, AL360270.3, RCHY1, YIF1A, DSTYK, SH3BP1, ORM1, LEPROT, RAD51AP1, MXRA7, SELENOM, AC004233.2, POLD4,
ENTPD8, ENSG00000224505, MROH8, LEMD2, MLPH, WEE2-AS1, NPM3, FDX2, TSPAN14, CPLX3, EIF2D, HS3ST3B1, FAM117A, SACM1L, ATP6V0E2-AS1, ERCC1, AMN1, CDC14B, CHKB-DT, IGFL4, AL034428.1, IDH1, RAB40C, ZFPM1, C5orf34,
MIR548H2, ARRDC2, ZNF417, TSG101, CERS5, MTFP1, PPP1CA, CASC3, UTS2B, LRMDA, STRN, SMS, HERPUD2, RPL11, EHHADH, COA3, SPRED2, RBP1, TAFA4, CCR10, CPT2, CNPPD1, COPS6, PLEKHM3, ENSG00000269026,
SLC22A5, PIEZO2, EMC8, PEX14, CDK5RAP3, PRRT3-AS1, YBX1, DGCR8, APOC3, THAP5, ANKRD36C, SLC7A7, CFAP74, GPR160, NDUFA5, ZNF165, COG8, ZFAT, RBP5, CATSPERG, TSC22D1, ENSG00000274874, FMO4, C1RL, NUP50-DT,
C17orf75, RAB11B-AS1, C14orf93, RB1CC1, ZNF136, DHX40, ZNF526, USP54, MIR4716, GRK3, ZNF764, SNRPF, MISO1, NR1D2, ENPP3, GPR6, MTMR12, MRM2, MEX3D, ENSG00000272502, RAPGEF3, ENSG00000226242, QSOX1, ANKRD40, SLC2A6,
SS18L1, AP001469.3, LMF2, ENSG00000272459, FAAP24, ENSG00000226864, METTL18, PGD, LOC101927687, ENSG00000267530, ENSG00000255508, KCNH6, ANXA4, RILP, OGFR, KCMF1, PGAP1, FAM228B, OXR1, MYL6B, ST3GAL1, FDXR, SOX2-OT, EIF4EBP2, TPM4,
RLF, RND2, ENSG00000232445, CD63, ENSG00000278952, EXOSC6, ANKRD11, EXOC3L2, AMN1-AS1, LINC02410, BBX, MEAK7, BCKDHB, GNAZ, ENSG00000238166, LOC105371062, TM4SF1-AS1, AC127521.1, MIR4437, OSCP1, DYNC2I1, FBXL17, CYP1B1-AS1, ACIN1, LEFTY1,
BAG6, GRAMD4, MYO6, IGF2R, ENSG00000256950, ONECUT2, RPTOR, ENSG00000282381, RLIM, PTGES2, TSC22D2, ENSG00000275944, SNORD34, HPS5, ZNF148, RMND5A, WRNIP1, ZNF212, PPM1A, CAPS2, AHCYL2, PPP1R9A, PCAT7, EXOSC2, HSD17B10,
ENSG00000231304, SCAT8, IST1, EVL, VPS33A, CEP57L1, USP2-AS1, SRRM3, ENSG00000250914, FUCA1, ERAP1, NAT9, SPATA2L, AL356019.1, PRPSAP1, PKIB, BBS2, HGS, CIRBP, MANF, ITPKA, ZNF491, KPNA4, AGPS-DT, NSD3,
ENSG00000263934, MAGOHB, H2AC8, ANXA11, ARHGAP33, ELAPOR1, GCC2-AS1, AL034548.1, NOP58, CHD4, TECR, LINC01485, IL9RP4, NRXN2, LINC02482, RNPS1, CDH24, FAAP20, RARS1, IL17RD, CYSTM1, ENSG00000259409, ENSG00000262587, KRAS, SNORD32A,
FAM151A, ZNF280B, SCAND3, AGL, HEXA, MAP3K7, UBR7, ACE2-DT, RTKN2, NBR1, AC009133.4, PSMA2P3, IL18R1, RAB5B, KIF18B, SREK1, GMIP, FARS2, AP001972.4, AC010761.6, MNAT1, AC008440.3, SF3A2, IREB2, Z97653.1,
BBIP1, SLC12A9, MEMO1, CCDC150, TIPE2, ENSG00000253603, CHPF, PMEL, DLG1-AS1, DHRS4-AS1, TULP2, ECHDC2, TTL, DRC9, DPM2, ENSG00000268133, LINC00216, SYMPK, CANT1, NCAPD3, BARHL1, PGS1, USP36, RPL36, PIEZO1,
SPAG9, PARP2, RNF139, AC005332.4, GLRA1, SPRYD3, SLC37A3, LINC00240, ZC3H11A, ENSG00000234997, AL162231.2, PBRM1, SERPINF1, MIR4521, AL031710.2, TENT5B, STK25, SSH2, CCDC91, ENSG00000269139, GTPBP8, ZNF706, ENSG00000255339, MIR4525, NCKIPSD,
CYB561D1, HMGXB3, TEN1-CDK3, ITCH, PSMB6, SCN9A, MIR191, ATP7A, UBQLN4, ZNF304, TOMM22, DIPK1A, LDB1, ZNF101, CCT5, HAUS5, NHERF2, TASP1, TAOK2, SLC12A1, PHB2, TMEM128, PDCD6IP, S100PBP, VPS4A,
NEK8, AP2B1, ENSG00000263212, TXNIP, POLQ, HIF1AN, ETV3, TIAL1, ENSG00000282206, SERPINE1, NBPF11, TRAK2, ENO2, WAPL, ENSG00000239523, STYK1, ENSG00000270299, GPX4, EIF4EBP3, FKTN, HSPA4, LINC01234, GSTA4, UBR2, CLDN14,
SF3B5, AC068831.6, VPS11, AC004825.2, ARPC5, MIR3196, EPHA2, CCDC71, AC087239.1, MLLT10, SLC33A2, RNVU1-19, NBN, AL360012.1, RNVU1-14, ENSG00000226200, PEX3, TERF2, PCYT1A, MYL6B-AS1, ZNRF3, USP39, CALD1, ZNF200, HEY2-AS1,
STX18, UBE2C, AC017104.3, NDUFC2, IGLV1-47, AL020996.1, PDPR, NIPSNAP2, NCOA7, CCNB3, ENSG00000186854, CCAR2, ENSG00000262801, TIMP3, ENSG00000276784, BZW2, PPP1R3C, MED26, SAP30-DT, SNX13, AL357033.3, RNVU1-4, MYL12B, ENSG00000283299, ENSG00000267261,
SPG21, MHENCR, ENSG00000243243, SEC22A, RPLP0, MED27, SIK2, TAF3, COPS7A, CKAP2L, PIGS, SOX13, TLE2, SACK1G, TRPC7, CNNM4, EEIG1, AC022146.2, EPB41L4B, ARMCX5-GPRASP2, LOC124904072, SLC5A9, H2BC21, ENSG00000187534, QKI

Factor: SLC30A9 (solute carrier family 30 member 9)
